cytochrome complex
Homo sapiens, miEAA, miRPathDB GO Cellular component mature

microRNAs (6):
hsa-miR-23b-3p, hsa-miR-652-3p, hsa-miR-744-5p, hsa-miR-196a-5p, hsa-miR-186-5p, hsa-miR-100-5p
